# Congenital myopathy with excess of thin filaments

Organism: Homo sapiens
Source: Orphanet rare diseases and associated genes

A rare, genetic, congenital myopathy disorder characterized by variable degrees of muscular weakness, frequently associated with severe nemaline myopathy-like disease (including neonatal hypotonia, lack of spontaneous movements, feeding and swallowing difficulties, frequent respiratory infections, respiratory insufficiency, early death), and histopathologic findings of large, densely packed, subsarcolemmal accumulations of thin, actin-immunopositive filaments (with or without intranuclear nemaline rods) on muscle biopsy.

Associated genes (1):
- ACTA1 (actin alpha 1, skeletal muscle): disease-causing germline mutation(s), PMID:10508519

Identifier: ORPHA:98904
Parent terms: is a Congenital myopathy; is a Qualitative or quantitative defects of alpha-actin
